Set: H1FOO
Species: Homo sapiens
Database: Enrichr library Enrichr Submissions TF-Gene Coocurrence
Set type: genes that most often occur with a transcription factor in gene lists submitted by users
Resource: http://amp.pharm.mssm.edu/Enrichr

Genes (299):
IER2, ADAMTS4, DDX4, TRAF3, ZBTB16, AURKB, PRNP, PXDN, CHI3L1, SEMA7A, MMP9, PCP4, JUN, SCGB1A1, ATP2B2, UCHL1, CACNA1A, DUSP1, POLR2D, ASGR1, C1QTNF1, PDPK1, HES1, KCNMB3, LGALSL,
LMX1B, GNA14, LRRN1, CCL5, FKBP5, BCL2L10, CXCL14, CCN1, PAEP, GEM, SMAD3, PLXND1, DHX15, VEGFA, ID3, ADH7, ENPP2, ACE, LHX8, NTF3, PROX1, LCN2, ITM2C, CALML4, KIT,
ABCC6, GATA2, FAM107A, IQGAP2, C1QA, LPIN1, PRL, JCHAIN, ATF3, GPR84, BCL3, KLF4, CCN4, CXCR4, GINS2, GP9, CD53, IL1R2, SOX30, NFATC1, ANXA1, HSPB1, MRTFA, ZP1, IFIT3,
ABCC2, FBLN2, FBF1, DLC1, CD36, GSG1, RASD1, CYP26B1, NPAS1, FANCA, TNFAIP3, PLAC8, HAL, DNPEP, NAPSA, CDH17, GDNF, PRR5, GADD45B, MYC, DMTF1, H19, ALX4, NR4A1, GBP3,
EDN2, PDK4, LRIG1, S100A9, NR4A2, TRPM2, GCH1, EYA2, SERPINB8, CCNB2, TTR, FGFR1, CCR1, BIRC5, PITRM1, GNMT, ZNF750, STAG3, CXCL13, TNC, PSRC1, AHNAK, INSRR, DHX8, NCOA3,
FBLN7, LTF, SYCP1, CFD, GPX3, SNAI1, CCNA1, EPHB3, SERPINE1, CCK, CD200R1, CIDEA, JUNB, PPARG, CELSR1, HECA, ADIPOQ, SOCS3, COLEC11, IRS2, CHD6, SDC1, MSLN, HOOK2, TFCP2L1,
PHACTR3, EFNA2, PRG2, BMP6, SERPINF1, UHRF1, MAP3K6, CPA2, PFKFB3, EGR2, HOOK3, FMO4, PIK3R1, S100G, LRP5, CDKN1A, IL1B, TENT5C, CTDSP2, IDI1, EOMES, KRT5, CPNE1, IGFBP2, CCL1,
PTGS2, CPA4, PCDHB16, CD70, POSTN, RSPO1, TBX3, RGS8, IRF8, CSTB, OLR1, DPP4, CIDEC, GADD45A, HCLS1, PRKCSH, ITGB2, CDK1, PRDM1, GPR3, MGP, CRTAM, USP2, IER3, ADRA2A,
ZP3, GTPBP4, RHO, FHOD3, PTP4A3, GBX2, DNASE1L3, SLC6A12, SLC6A2, FADS1, TCEA3, KHSRP, EPHX1, AGR2, BHLHE40, CCN2, VSIG2, LGALS12, DKK2, SLURP1, PGF, GATA3, CAMP, ANKRD1, DDR2,
LPAR1, GSN, THBS1, LGALS3, MPEG1, COL15A1, SOAT2, GSE1, RARA, PDGFB, NR5A1, HLX, MMP25, SLC7A11, LUM, AFAP1L2, EGR1, ALOX15, VWF, LY86, PHLDA1, ETV5, LY6D, MELTF, ADAMTS1,
KRT18, DIO1, NNMT, DDIT4, PKN1, MOCOS, NAV2, GPNMB, TINAGL1, CCL2, LOXL2, TESC, HHAT, TRAF3IP2, CST7, PCK1, LHFPL3, FOS, GDF15, AHRR, C3, S100A8, RAB20, CCR7, CYP1B1,
FPR2, CXCL10, UMODL1, TNFAIP6, IL2RA, EPHA2, F5, PIGU, NOBOX, ERBB4, PDE9A, NPPC, LAMC2, BTG2, RGS18, SPP1, GFI1, IL6, FZD9, ID2, INHBB, CEBPD, HOOK1, ESRP2
